Organism: Mus musculus
Source: TransmiR v3, ChIP-seq

Level 1: binding at a predicted promoter (63):
mmu-mir-8114, mmu-mir-5125, mmu-mir-7078, mmu-mir-101c, mmu-mir-1843b, mmu-mir-6935, mmu-mir-5106, mmu-mir-8104, mmu-mir-7043, mmu-mir-12180, mmu-mir-12191, mmu-mir-5129, mmu-mir-1898, mmu-mir-744, mmu-mir-23b, mmu-mir-1892, mmu-mir-6236, mmu-let-7i, mmu-mir-7037, mmu-mir-8108, mmu-mir-1964, mmu-mir-7237, mmu-mir-207, mmu-mir-350, mmu-mir-5123,
mmu-mir-6979, mmu-mir-1931, mmu-mir-5119, mmu-mir-103-2, mmu-mir-6899, mmu-mir-6957, mmu-mir-7077, mmu-mir-139, mmu-mir-3084-2, mmu-mir-1966, mmu-mir-1946b, mmu-mir-12201, mmu-mir-27b, mmu-mir-1291, mmu-mir-7023, mmu-mir-5627, mmu-mir-6904, mmu-mir-6920, mmu-mir-7669, mmu-mir-128-1, mmu-mir-7017, mmu-mir-7682, mmu-mir-8092, mmu-mir-106b, mmu-mir-93,
mmu-mir-7041, mmu-mir-24-1, mmu-mir-5618, mmu-mir-25, mmu-mir-342, mmu-mir-1938, mmu-mir-7024, mmu-mir-3058, mmu-mir-6910, mmu-mir-148b, mmu-mir-8113, mmu-mir-142b, mmu-mir-331

Level 2: binding at a promoter supported by high-throughput data (29):
- mmu-mir-142a
- mmu-mir-146a
- mmu-mir-186
- mmu-mir-1894
- mmu-mir-1902
- mmu-mir-1982
- mmu-mir-3061
- mmu-mir-3103
- mmu-mir-3473g
- mmu-mir-378a
- mmu-mir-5113
- mmu-mir-5122
- mmu-mir-6418
- mmu-mir-677
- mmu-mir-6897
- mmu-mir-6911
- mmu-mir-6942
- mmu-mir-6984
- mmu-mir-7002
- mmu-mir-7008
- mmu-mir-7013
- mmu-mir-7015
- mmu-mir-7058
- mmu-mir-7090
- mmu-mir-7116
- mmu-mir-7238
- mmu-mir-7652
- mmu-mir-7658
- mmu-mir-7672

Transcription factor: Rag1 (recombination activating 1)
